Acinetobacter phage Petty: curated Gene Ontology annotations
Source: UniProt-GOA
Evidence codes: IDA direct assay

negative regulation of single-species biofilm formation on inanimate substrate (biological process, GO:1900232)
- Petty_39 (Tail fiber protein): involved in, IDA PMID:29298884

hydrolase activity (molecular function, GO:0016787)
- Petty_39: enables, IDA PMID:29298884
